15342375-Table3
Homo sapiens, Harmonizome dataset GeneSigDB Published Gene Signatures

Study: PMID:15342375
Link: http://genesigdb.org/genesigdb/signaturedetail.jsp?signatureId=15342375-Table3
Set type: PubMedID
Association: gene-PubMedID associations by PubMedID of publication reporting gene signature
Measurement: association by data aggregation

Genes (38):
ABHD2, APOD, CAMKK2, CDKN2C, DAPK1, DLX2, DNMT3A, DTNA, ELP5, EPHA4, F5, FASN, FGF13, FGL1, GLB1L2, H1-2, HACD2, KLHL23, LDB2, LUM, LY9, MAPK10, MBOAT2, MYBPC1, NPR3,
PAPOLA, PCLAF, PDLIM3, RPL22L1, SDK1, SEL1L, SHMT2, SLC43A1, STXBP6, TRIO, TRPM4, VWF, ZNF511
